Regulator: mmu-miR-1193-3p
Species: Mus musculus
Database: RegNetwork

Targets (109):
- Arid1a (AT-rich interaction domain 1A)
- Hip1 (huntingtin interacting protein 1)
- Hdac9 (histone deacetylase 9)
- Cdv3 (carnitine deficiency-associated gene expressed in ventricle 3)
- Ntn3 (netrin 3)
- Rnd3 (Rho family GTPase 3)
- Arl8b (ADP-ribosylation factor-like 8B)
- Nhlh1 (nescient helix loop helix 1)
- Rnf139 (ring finger protein 139)
- Rab1
- Adamts5 (ADAM metallopeptidase with thrombospondin type 1 motif 5)
- Luc7l3 (LUC7-like 3 (S. cerevisiae))
- Kmt2a (lysine (K)-specific methyltransferase 2A)
- Wdtc1 (WD and tetratricopeptide repeats 1)
- Fbxl16 (F-box and leucine-rich repeat protein 16)
- Celf2 (CUGBP, Elav-like family member 2)
- Gsk3b (glycogen synthase kinase 3 beta)
- Ythdf3 (YTH N6-methyladenosine RNA binding protein 3)
- Ezh1 (enhancer of zeste 1 polycomb repressive complex 2 subunit)
- Crispld2 (cysteine-rich secretory protein LCCL domain containing 2)
- Med1 (mediator complex subunit 1)
- Bmf (BCL2 modifying factor)
- Ube2k (ubiquitin-conjugating enzyme E2K)
- Nhlh2 (nescient helix loop helix 2)
- Kdm3b (KDM3B lysine (K)-specific demethylase 3B)
- Cask (calcium/calmodulin dependent serine protein kinase)
- Nfatc3 (nuclear factor of activated T cells, cytoplasmic, calcineurin dependent 3)
- Ptpn1 (protein tyrosine phosphatase, non-receptor type 1)
- Mllt3 (myeloid/lymphoid or mixed-lineage leukemia; translocated to, 3)
- Scoc (short coiled-coil protein)
- Scn3a (sodium channel, voltage-gated, type III, alpha)
- Ube4a (ubiquitination factor E4A)
- Tmem145 (transmembrane protein 145)
- Lin28b (lin-28 homolog B)
- 2310057M21Rik (RIKEN cDNA 2310057M21 gene)
- Dmbx1 (diencephalon/mesencephalon homeobox 1)
- Usp1 (ubiquitin specific peptidase 1)
- Fndc3b (fibronectin type III domain containing 3B)
- Aplp1 (amyloid beta precursor like protein 1)
- Cacna2d1 (calcium channel, voltage-dependent, alpha2/delta subunit 1)
- Alg9 (ALG9 alpha-1,2-mannosyltransferase)
- B4galt5 (UDP-Gal:betaGlcNAc beta 1,4-galactosyltransferase, polypeptide 5)
- Mtf2 (metal response element binding transcription factor 2)
- Hapstr1 (HUWE1 associated protein modifying stress responses)
- Klhl4 (kelch-like 4)
- Arf6 (ARF GTPase 6)
- Med8 (mediator complex subunit 8)
- Ptma (prothymosin alpha)
- Khnyn (KH and NYN domain containing)
- Ing2 (inhibitor of growth family, member 2)
- Ttc39c (tetratricopeptide repeat domain 39C)
- Ptbp1 (polypyrimidine tract binding protein 1)
- Vezf1 (vascular endothelial zinc finger 1)
- Sema4f (sema domain, immunoglobulin domain (Ig), TM domain, and short cytoplasmic domain)
- Grpel2 (GrpE-like 2, mitochondrial)
- Zeb2 (zinc finger E-box binding homeobox 2)
- Brms1l (breast cancer metastasis-suppressor 1-like)
- Ppp4r2 (protein phosphatase 4, regulatory subunit 2)
- Morc4 (microrchidia 4)
- Pofut1 (protein O-fucosyltransferase 1)
- Cep170 (centrosomal protein 170)
- Nr3c1 (nuclear receptor subfamily 3, group C, member 1)
- Map3k8 (mitogen-activated protein kinase kinase kinase 8)
- Dnajc6 (DnaJ heat shock protein family (Hsp40) member C6)
- Plpp7 (phospholipid phosphatase 7 (inactive))
- Szrd1 (SUZ RNA binding domain containing 1)
- Dcaf10 (DDB1 and CUL4 associated factor 10)
- Trpc7 (transient receptor potential cation channel, subfamily C, member 7)
- Stxbp1 (syntaxin binding protein 1)
- Kcmf1 (potassium channel modulatory factor 1)
- Msl1 (male specific lethal 1)
- Osbpl11 (oxysterol binding protein-like 11)
- Eif4b (eukaryotic translation initiation factor 4B)
- Cdh2 (cadherin 2)
- Tnrc6b (trinucleotide repeat containing 6b)
- Naa50 (N(alpha)-acetyltransferase 50, NatE catalytic subunit)
- Nr1d2 (nuclear receptor subfamily 1, group D, member 2)
- Cacnb4 (calcium channel, voltage-dependent, beta 4 subunit)
- Stc1 (stanniocalcin 1)
- Prkacb (protein kinase, cAMP dependent, catalytic, beta)
- Nova1 (NOVA alternative splicing regulator 1)
- Riok3 (RIO kinase 3)
- Matr3 (matrin 3)
- Usp12 (ubiquitin specific peptidase 12)
- Lypla2 (lysophospholipase 2)
- Lrrfip1 (leucine rich repeat (in FLII) interacting protein 1)
- Mecp2 (methyl CpG binding protein 2)
- Mink1 (misshapen-like kinase 1 (zebrafish))
- Slco3a1 (solute carrier organic anion transporter family, member 3a1)
- Ddhd1 (DDHD domain containing 1)
- Ccdc120 (coiled-coil domain containing 120)
- Wnt7b (WNT family member 7B)
- Foxb1 (forkhead box B1)
- Prr16 (proline rich 16)
- Msrb1 (methionine sulfoxide reductase B1)
- Syne1 (spectrin repeat containing, nuclear envelope 1)
- Itsn1 (intersectin 1 (SH3 domain protein 1A))
- Zbtb16 (zinc finger and BTB domain containing 16)
- Bbx (bobby sox HMG box containing)
- Fgf14 (fibroblast growth factor 14)
- Ddit4l (DNA-damage-inducible transcript 4-like)
- Smarcc1 (SWI/SNF related BAF chromatin remodeling complex subunit C1)
- Tpd52 (tumor protein D52)
- Pla2g15 (phospholipase A2, group XV)
- Ypel3 (yippee like 3)
- Khdrbs2 (KH domain containing, RNA binding, signal transduction associated 2)
- Cacnb3 (calcium channel, voltage-dependent, beta 3 subunit)
- Col5a1 (collagen, type V, alpha 1)
- Zfp148 (zinc finger protein 148)
